Organism: Xenopus laevis
Source: Alliance of Genome Resources disease annotations
Evidence codes: IEA electronic annotation

Associated genes (34):
- ascc1.L (activating signal cointegrator 1 complex subunit 1 L homeolog): implicated via orthology, IEA based on ASCC1 (Hsa)
- b3gat2.L (beta-1,3-glucuronyltransferase 2 L homeolog): implicated via orthology, IEA based on B3GAT2 (Hsa)
- b3gat2.S (beta-1,3-glucuronyltransferase 2 S homeolog): implicated via orthology, IEA based on B3GAT2 (Hsa)
- becn1.L (beclin 1, autophagy related L homeolog): marker via orthology, IEA based on BECN1 (Hsa)
- bmp4.L (bone morphogenetic protein 4 L homeolog): marker via orthology, IEA based on BMP4 (Hsa)
- bmp4.S (bone morphogenetic protein 4 S homeolog): marker via orthology, IEA based on BMP4 (Hsa)
- cdkn1a.L (cyclin-dependent kinase inhibitor 1A L homeolog): marker via orthology, IEA based on CDKN1A (Hsa)
- cdkn1a.S (cyclin-dependent kinase inhibitor 1A S homeolog): marker via orthology, IEA based on CDKN1A (Hsa)
- cdx2.L (caudal type homeobox 2 L homeolog): marker via orthology, IEA based on CDX2 (Hsa)
- cdx2.S (caudal type homeobox 2 S homeolog): marker via orthology, IEA based on CDX2 (Hsa)
- cthrc1.L (collagen triple helix repeat containing 1 L homeolog): implicated via orthology, IEA based on CTHRC1 (Hsa)
- cthrc1.S (collagen triple helix repeat containing 1 S homeolog): implicated via orthology, IEA based on CTHRC1 (Hsa)
- fas.S (Fas cell surface death receptor S homeolog): marker via orthology, IEA based on FAS (Hsa)
- foxp1.L (forkhead box P1 L homeolog): implicated via orthology, IEA based on FOXP1 (Hsa)
- foxp1.S (forkhead box P1 S homeolog): implicated via orthology, IEA based on FOXP1 (Hsa)
- gata6.L (GATA binding protein 6 L homeolog): marker via orthology, IEA based on GATA6 (Hsa)
- gata6.S (GATA binding protein 6 S homeolog): marker via orthology, IEA based on GATA6 (Hsa)
- gpx3.L (glutathione peroxidase 3 L homeolog): implicated via orthology, IEA based on GPX3 (Hsa)
- gpx3.S (glutathione peroxidase 3 S homeolog): implicated via orthology, IEA based on GPX3 (Hsa)
- gpx7.L (glutathione peroxidase 7 L homeolog): implicated via orthology, IEA based on GPX7 (Hsa)
- gpx7.S (glutathione peroxidase 7 S homeolog): implicated via orthology, IEA based on GPX7 (Hsa)
- mki67.L (marker of proliferation Ki-67 L homeolog): marker via orthology, IEA based on MKI67 (Hsa)
- mki67.S (marker of proliferation Ki-67 S homeolog): marker via orthology, IEA based on MKI67 (Hsa)
- mmp1.L (matrix metallopeptidase 1 L homeolog): implicated via orthology, IEA based on MMP1 (Hsa)
- mmp1.S (matrix metallopeptidase 1 S homeolog): implicated via orthology, IEA based on MMP1 (Hsa)
- msr1.L (macrophage scavenger receptor 1 L homeolog): implicated via orthology, IEA based on MSR1 (Hsa)
- msr1.S (macrophage scavenger receptor 1 S homeolog): implicated via orthology, IEA based on MSR1 (Hsa)
- muc2.L (mucin 2, oligomeric mucus/gel-forming L homeolog): marker via orthology, IEA based on MUC2 (Hsa)
- ptgs2.L (prostaglandin-endoperoxide synthase 2 L homeolog): marker via orthology, IEA based on PTGS2 (Hsa)
- ptgs2.S (prostaglandin-endoperoxide synthase 2S homeolog): marker via orthology, IEA based on PTGS2 (Hsa)
- rad21.L (RAD21 cohesin complex component L homeolog): implicated via orthology, IEA based on RAD21 (Hsa)
- rad21.S (RAD21 cohesin complex component S homeolog): implicated via orthology, IEA based on RAD21 (Hsa)
- vdr.L (vitamin D receptor L homeolog): implicated via orthology, IEA based on VDR (Hsa)
- vdr.S (vitamin D receptor S homeolog): implicated via orthology, IEA based on VDR (Hsa)

Disease: Barrett's esophagus
An esophageal disease characterized by a change of normal esophageal squamous epithelium to a columnar and intestinal-type epithelium.
Identifier: DOID:9206
Synonyms: Barrett's esophagus with esophagitis; Barrett's oesophagus; Barrett's Syndrome; Barrett's ulcer of esophagus; Barrett epithelium; Barrett esophagus
Parent terms: is a esophageal disease; is a Digestive System Abnormalities
